Organism: Homo sapiens
Source: GenCC gene-disease validity submissions

Genes (1):
- MNS1 (meiosis specific nuclear structural 1): strong (autosomal recessive, Labcorp Genetics (formerly Invitae)) PMID:22396656 PMID:30148830; strong (autosomal recessive, PanelApp Australia) PMID:30148830 PMID:31534215

Disease: heterotaxy, visceral, 9, autosomal, with male infertility
Identifier: MONDO:0030070
